Retinitis
Homo sapiens, Harmonizome dataset DISEASES Text-mining Gene-Disease Association Evidence Scores 2025

Set type: disease
Association: gene-disease associations from automated text-mining of biomedical literature
Measurement: association by text-mining

Genes (300):
CD4, CD8A, RBP3, IFNG, GYPC, TNF, IL6, IFNA1, DPYSL5, RPE65, IL10, CRP, IL2, RHO, IL1B, ACE2, SMN1, SMN2, ACE, IFNB1, CD34, CXCL8, RCVRN, ALB, DMD,
CCR5, IFNA2, TLR3, CCL2, USH2A, CSF3, CXCL10, CEP290, NECTIN1, ABCA4, APOB, TTR, RLBP1, TNFRSF14, CD19, GABBR1, IL17A, GABBR2, RPGR, IFNA4, SAP30, HLA-A, IL4, IFNA6, EIF2AK2,
HLA-B, IFNA14, IFNA13, IFNA7, IFNA10, IFNA16, IFNA21, IFNA8, IFNA5, IFNA17, MOG, DICER1, CSF2, IL18, IL1A, GPT, OR14I1, CCL5, SAG, AGO2, ICAM1, PRF1, STAT1, TGFB1, TLR9,
SLC22A6, TLR7, CD28, IRF3, CD52, IFNAR1, PTPRC, PRPF31, IFNL3, BCL2, TP53, STAT3, KLRC2, LOC102723407, IFIH1, PRTN3, FASLG, SLC15A1, CCL3, GTF2H2, MYD88, DROSHA, ITIH4, JAK1, FGF2,
NR2E3, CASP1, TLR2, AIRE, CCL4, ITGAM, TK2, IFI16, CD27, ACTB, ASGR1, CLDN19, CD80, TMPRSS2, TNFRSF1A, RNASEH1, IL5, MTOR, AFF2, CASP3, RPGRIP1, DOCK8, CFH, CASP8, CXCR4,
IL15, GAPDH, CISH, B2M, ALAS1, FOXP3, SOCS1, TLR4, GZMB, FCGR3A, NFKB1, INS, FCGR3B, IL7, AKT1, CNGB3, ACKR1, CD40LG, FLT1, CNTF, TGFB2, CXCR3, NCAM1, CXCL9, PXDNL,
PXDN, CD40, SLC5A6, TNFRSF10A, XPO5, CD38, F3, VCAM1, CD68, ITGAX, RBM8A, AIF1, JAK2, IRF7, RIPK3, CDS1, EGF, B3GAT1, UNC119B, HLA-C, LAMP1, OR10G7, ERVW-1, CTLA4, C3,
PCSK9, TYK2, IL10RA, MYC, IL13, CD46, SRC, AMPH, LTA, IL22, MAVS, CD44, CT47A9, CT47A2, CT47A10, CT47A3, CT47A7, CT47A6, PDE6B, IFNL1, RIPK1, TNFRSF8, VCX3B, NPHP1, TLR8,
CT47A8, TLDC2, IQCB1, CKM, NPHP4, PRPF8, BSG, CD86, ISG15, DHFR, HLA-E, KLRC1, CXCL12, SOCS3, CT47A12, GFAP, CCR7, MERTK, DAXX, CT47A1, IL3, PRKCA, CKB, KLRD1, CX3CL1,
CT47A11, SELL, CKMT2, NGF, F2, CKMT1B, HTT, LTF, AIPL1, MBNL1, CT47A5, RDH5, GPT2, ERF, MLKL, CYP3A4, DHFR2, DGCR8, GSDMD, MFSD8, JUN, CD274, HS3ST1, KLRK1, HLA-DRB1,
REN, FOS, ROM1, DBR1, RAG1, BIN1, NECTIN2, CRX, RNASEL, CA2, HNRNPA1, TBK1, EGFR, STAT2, MPO, IL10RB, TRAF6, PIK3CD, FN1, HAO1, SLC9A6, CNGA3, PIK3CA, AIM2, NRP2,
CCR2, EYS, PKN3, CYCS, NXNL1, MEFV, CD209, PIK3CG, PIK3CB, GRK1, PECAM1, MBP, APP, PIWIL1, TFRC, KDR, IL1R1, CGAS, MYO7A, PNMA2, RPL5, DMPK, SH2D3A, OR2A4, SP100
